Organism: Homo sapiens
Source: Harmonizome dataset TargetScan Predicted Conserved microRNA Targets
Set type: microRNA
Association: target gene-microRNA associations predicted using conserved miRNA seed sequences
Measurement: association by computational motif search

Genes (503):
CYRIB, CLIC4, DEUP1, NET1, PPM1K, NLRP3, PLCXD3, ERBB3, TBC1D12, NAA20, VEZF1, RGS2, CCDC47, PRPF38A, OGN, PDSS1, VXN, RSBN1, INPP5B, FUT9, TACR3, SMLR1, H3-5, VMA12, FRAT2,
SRSF10, MTHFR, CYTH3, EIF4EBP3, STYX, KIAA0040, MAGI2, CSF1R, NTRK2, CCNJL, H3-3B, ANKHD1-EIF4EBP3, ATP8A1, IL31, ARPC5, MSL2, CAV3, BRWD3, DDIT4, RPS6KC1, KIRREL3, ZBTB39, TRUB1, CCN1, CHD9,
ARRB1, CDX2, CLPB, SPTLC2, DNAJC27, GNAI3, NYAP2, SIRT1, BATF3, RASSF10, PHF8, RIC8B, SNAI1, DNAJB5, KCNK10, RBM15, NRAS, FBXO46, ZDHHC16, SLC16A14, USP8, LRCH1, PTEN, MVB12B, SLC35E4,
IRF5, PWWP3B, ANKRD13A, CNKSR2, GATM, ANKRD6, PAIP2B, L3MBTL2, POGK, RIMS4, ZCCHC14, STAG2, RFXANK, MOCS1, GIGYF2, ARHGEF26, SCYL3, NR3C1, FMNL2, GM2A, CAVIN4, HERPUD2, MON2, PPP1R15B, FGFR1OP2,
GPBP1, EPB41L2, MTMR2, LRRC1, WARS2, SEC23B, FTL, ARHGEF12, STK39, CENPV, CD1D, PAFAH1B2, IPO7, PPP1R3B, MECP2, IL13RA1, AGBL5, BTG1, TRPM7, ANGEL2, MAX, CHGA, IKZF4, YWHAZ, KDM3A,
ANKRD52, ELOVL6, TP53INP1, RXFP2, SEPHS1, FBXL19, NHP2, HUNK, EXD1, SATB2, CALCR, CPEB1, UNK, HOXA4, CNOT6L, INO80E, TRIB2, PRRC2C, SMAP1, ACER3, THSD7A, LRRC73, NECAP1, OPN5, MFGE8,
GRM5, PTPN9, SNAP91, FNBP4, SLC7A7, LIN7C, MEIS2, PDIK1L, TYRO3, DPM2, ITGA10, LTB4R, ADCK2, NCMAP, TIAM1, PADI2, EPC1, SLC6A1, USP37, DPP10, BCL9, KAT6B, MECOM, CIITA, MTHFD2,
RAPGEFL1, PLEKHA6, PCGF5, MYCBP, LGALS1, FBXW7, ODF1, PIGN, WASF1, RBFOX2, MAP3K13, ADCY6, PFDN6, ZNF106, KDM6B, ZNF618, MAP3K12, WAPL, PDS5A, STARD9, DPYSL3, NDEL1, TRIM67, SLC24A2, TNFRSF1B,
PTGS1, PRDM16, ACLY, SNRK, PPP1R9A, GPR107, CHD7, RNF150, PPM1L, ORMDL2, CNOT1, ZNF740, NXT2, SLC2A1, PHC1, HDAC8, OSM, MYCL, CENPO, SLC48A1, ARFIP2, AMOT, TNRC6B, WDR82, TMEM229B,
LAMC1, GARRE1, PALD1, BCL9L, RAB5B, BIN1, EDC3, ZFYVE9, MTDH, DNAJC16, BAGE3, CLIP2, BAGE2, RSU1, NUDT4, ALG9, SLC1A3, HNRNPUL2, CAPN1, C2CD2L, DNM3, RGS14, FOSL1, C1orf122, SORCS1,
KALRN, N4BP2, PRELID1, SH2D1B, SLC9A5, KCNH1, SOCS2, CD300A, NPAS3, RNF170, SPTY2D1, KHNYN, ZFP91, CAMTA2, HOMER1, FAM117A, C5orf24, PHF13, ENO1, SFMBT2, ALDH5A1, ADAM11, BRSK2, MAPK14, SV2A,
CDK13, DGKI, EMILIN3, CDKN1A, KCTD10, KLHL42, TMEM50B, DPF2, CCNT2, HNRNPA3, MAPK10, ESR1, CUL3, VSNL1, KAT5, CEBPD, RCOR1, WWC2, LRRN2, GABRB3, COPS7B, RASL10B, EP300, CRACDL, FBRS,
CREB1, KATNBL1, FBXO41, SLC4A9, NCOA1, KAT6A, MTF2, NALF2, IL17RD, SNX30, WNT1, RCC2, CACNG3, PTPN1, DPH6, FURIN, NFYA, ASCL1, GABBR2, KCNE5, ZNHIT6, AKT3, NPNT, AMMECR1L, TGFBR1,
SAMD12, FBXO45, UBALD1, CBL, HNRNPH1, HSPG2, FBN2, FSTL1, TP53, SLC7A2, FAM89B, GLIPR2, SLC6A17, BCL6B, UBE2O, FOXP1, CECR2, ACVR1B, ITGA5, PIP4K2B, DCUN1D5, H2AX, LAT, MEX3A, MACROD2,
ITGB8, UBE2N, SLC9A1, ASB6, CBX6, SRL, C3orf52, RBM25, SYT14, SHISA9, MMP24, PPP1R16B, JARID2, TANGO6, THPO, POC1B-GALNT4, FREM2, ERBB4, GALNT4, ARID3B, TLK2, PIK3CD, USP47, CCDC71L, TAGLN,
FBXO34, PAX6, SLC16A2, SIK3, PDE5A, SEMA4F, ADCY1, GPR162, MAP2K4, RAPGEF1, NOL4L, SLC35F6, ZCCHC8, KIAA0319L, ZNF609, TMEM33, ULK2, PDK3, PRCD, ADAMTS5, SMAD4, CADM3, EDA, SNX18, B4GALT5,
CA7, WDFY3, MICOS13, RGS3, OLA1, PURB, KMT2A, ACVRL1, ZNRF2, TMEM164, ZNF652, EXOC5, IFFO2, IGF2BP1, EIF4EBP2, KLF6, TYW5, WSCD1, SP1, MR1, EPOP, SMG5, ETS2, PHACTR2, CDH5,
AKAP6, RNF44, HTT, PDZD4, ETV1, MBP, TPM3, MMP14, CLCN5, RTN3, WDTC1, EMP1, SZRD1, GPAT4, IP6K1, NUS1, ADRA1B, ZNF827, TNFSF15, MAP3K3, MED19, SLC17A5, IL6R, NFAT5, ACVR2B,
PPARGC1B, KATNIP, TTC9, ZBTB47, CCM2L, CERK, SKI, CSRNP3, DGKE, DLGAP2, MXD1, HIF1AN, APBB2, CTIF, MIER2, TTYH3, HDAC4, PPARA, TET2, C1orf21, MAPK8IP3, GLDN, MAVS, SH3PXD2A, TUB,
LPP, KSR2, RUBCN, ADAT2, DUSP16, UNKL, SRF, EYA3, ZNF862, NFIB, HTR2C, CNTN2, N4BP3, VPS53, MBNL1, NSD1, OLFML2A, MXD4, SUSD6, USP46, RTF1, VASH1, CNP, GATAD2B, SMIM12,
LIF, NACC2, GFRA1

Gene list: hsa-miR-22
microRNA 22. microRNAs (miRNAs) are short (20-24 nt) non-coding RNAs that are involved in post-transcriptional regulation of gene expression in multicellular organisms by affecting both the stability and translation of mRNAs. miRNAs are transcribed by RNA polymerase II as part of capped and polyadenylated primary transcripts (pri-miRNAs) that can be either protein-coding or non-coding. The primary transcript is cleaved by the Drosha ribonuclease III enzyme to produce an approximately 70-nt stem-loop precursor miRNA (pre-miRNA), which is further cleaved by the cytoplasmic Dicer ribonuclease to generate the mature miRNA and antisense miRNA star (miRNA*) products. The mature miRNA is incorporated into a RNA-induced silencing complex (RISC), which recognizes target mRNAs through imperfect base pairing with the miRNA and most commonly results in translational inhibition or destabilization of the target mRNA. The RefSeq represents the predicted microRNA stem-loop. [provided by RefSeq, Sep 2009] (NCBI Entrez Gene Database, 407004)
Link: http://www.targetscan.org/cgi-bin/targetscan/vert_70/targetscan.cgi?mirg=hsa-miR-22
